collagen-activated tyrosine kinase receptor signaling pathway
Homo sapiens, miEAA, miRPathDB GO Biological process mature

microRNAs (1):
- hsa-miR-29b-3p
